Disease: pontocerebellar hypoplasia type 16
Species: Homo sapiens
Database: Alliance of Genome Resources disease annotations
Description: A pontocerebellar hypoplasia characterized by hypotonia and severe global developmental delay apparent from early infancy that has material basis in homozygous or compound heterozygous mutation in the MINPP1 gene on chromosome 10q23.2.
Identifier: DOID:0112333
Synonyms: PCH16
Parent terms: is a autosomal recessive disease; is a pontocerebellar hypoplasia
Evidence codes: IAGP association of genotype and phenotype

Associated genes (1):
- MINPP1 (multiple inositol-polyphosphate phosphatase 1): implicated, IAGP
